NONHSAG043011
Homo sapiens, miEAA, NPInter mature

microRNAs (64):
- hsa-miR-449a
- hsa-miR-497-3p
- hsa-miR-487a-3p
- hsa-miR-410-3p
- hsa-miR-16-1-3p
- hsa-miR-365b-3p
- hsa-miR-4644
- hsa-miR-655-3p
- hsa-miR-382-5p
- hsa-miR-28-3p
- hsa-miR-526b-3p
- hsa-miR-135b-5p
- hsa-miR-519d-3p
- hsa-miR-93-3p
- hsa-miR-185-3p
- hsa-miR-106b-3p
- hsa-miR-381-3p
- hsa-miR-378b
- hsa-miR-338-3p
- hsa-miR-485-3p
- hsa-miR-422a
- hsa-miR-9-5p
- hsa-miR-34a-3p
- hsa-miR-27b-3p
- hsa-miR-378a-5p
- hsa-miR-376a-3p
- hsa-miR-449b-3p
- hsa-miR-18b-5p
- hsa-miR-3129-5p
- hsa-miR-4735-5p
- hsa-miR-5688
- hsa-miR-340-5p
- hsa-miR-18a-3p
- hsa-miR-378d
- hsa-miR-195-3p
- hsa-miR-132-3p
- hsa-miR-488-3p
- hsa-miR-1224-3p
- hsa-miR-495-3p
- hsa-miR-378f
- hsa-miR-15b-5p
- hsa-miR-539-3p
- hsa-miR-106a-3p
- hsa-miR-758-3p
- hsa-miR-365a-3p
- hsa-miR-152-3p
- hsa-miR-205-5p
- hsa-miR-300
- hsa-miR-141-3p
- hsa-miR-424-5p
- hsa-miR-31-5p
- hsa-miR-200a-5p
- hsa-miR-154-3p
- hsa-miR-212-5p
- hsa-miR-503-3p
- hsa-miR-670-5p
- hsa-miR-376b-3p
- hsa-miR-224-5p
- hsa-miR-378h
- hsa-miR-20b-3p
- hsa-miR-155-3p
- hsa-miR-34c-5p
- hsa-miR-103a-2-5p
- hsa-miR-378c
